# negative regulation of calcium ion export across plasma membrane

Organism: Homo sapiens
Source: Gene Ontology annotations
Aspect: biological process
Evidence codes: IDA direct assay; IEA electronic annotation; ISS sequence or structural similarity

Any process that stops, prevents or reduces the frequency, rate or extent of calcium ion export across the plasma membrane.

Genes annotated directly (5):
- CALM1 (calmodulin 1): involved in, IEA
- MIR1-1 (microRNA 1-1): involved in, ISS (occurs in cardiac muscle cell)
- YWHAE (tyrosine 3-monooxygenase/tryptophan 5-monooxygenase activation protein epsilon): involved in, IDA PMID:18029012
- CALM3 (calmodulin 3): involved in, IEA
- CALM2 (calmodulin 2): involved in, ISS (occurs in brain; causally upstream of regulation of calcium-mediated signaling); IEA

Identifier: GO:1905913
Synonyms: down regulation of calcium ion efflux from cell; down regulation of calcium ion export from cell; down-regulation of calcium ion efflux from cell; down-regulation of calcium ion export from cell; downregulation of calcium ion efflux from cell; downregulation of calcium ion export from cell
Parent terms: is a negative regulation of calcium ion transmembrane transport; is a regulation of calcium ion export across plasma membrane
Regulates: negatively regulates calcium ion export across plasma membrane
